Organism: Homo sapiens
Source: MSigDB 2026.2.Hs, GO biological process

Members (88):
- ABCD1 (ATP binding cassette subfamily D member 1)
- ABCD2 (ATP binding cassette subfamily D member 2)
- ADCY7 (adenylate cyclase 7)
- ALOX5 (arachidonate 5-lipoxygenase)
- APOD (apolipoprotein D)
- APPL1 (adaptor protein, phosphotyrosine interacting with PH domain and leucine zipper 1)
- APPL2 (adaptor protein, phosphotyrosine interacting with PH domain and leucine zipper 2)
- CARD9 (caspase recruitment domain family member 9)
- CD6 (CD6 molecule)
- CHID1 (chitinase domain containing 1)
- CHRNA7 (cholinergic receptor nicotinic alpha 7 subunit)
- CLEC7A (C-type lectin domain containing 7A)
- CUEDC2 (CUE domain containing 2)
- EPHB2 (EPH receptor B2)
- EXTL3 (exostosin like glycosyltransferase 3)
- EZH2 (enhancer of zeste 2 polycomb repressive complex 2 subunit)
- F2 (coagulation factor II, thrombin)
- GBP5 (guanylate binding protein 5)
- HIF1A (hypoxia inducible factor 1 subunit alpha)
- HMOX1 (heme oxygenase 1)
- IKBKB (inhibitor of nuclear factor kappa B kinase subunit beta)
- IL17A (interleukin 17A)
- IL17D (interleukin 17D)
- IL17RA (interleukin 17 receptor A)
- IL17RB (interleukin 17 receptor B)
- IL17RC (interleukin 17 receptor C)
- IL17RE (interleukin 17 receptor E)
- IL17REL (interleukin 17 receptor E like)
- IL1RAP (interleukin 1 receptor accessory protein)
- IL36A (interleukin 36 alpha)
- IL36B (interleukin 36 beta)
- IL36G (interleukin 36 gamma)
- IL36R (interleukin 36 receptor)
- IL6 (interleukin 6)
- IRF3 (interferon regulatory factor 3)
- JAK2 (Janus kinase 2)
- LEP (leptin)
- LEPR (leptin receptor)
- LILRB4 (leukocyte immunoglobulin like receptor B4)
- MACIR (macrophage immunometabolism regulator)
- MAPK14 (mitogen-activated protein kinase 14)
- MAPK9 (mitogen-activated protein kinase 9)
- MEFV (MEFV innate immunity regulator, pyrin)
- MIR125A (microRNA 125a)
- MIR129-1 (microRNA 129-1)
- MIR135A1 (microRNA 135a-1)
- MIR136 (microRNA 136)
- MIR140 (microRNA 140)
- MIR146A (microRNA 146a)
- MIR16-1 (microRNA 16-1)
- MIR17 (microRNA 17)
- MIR197 (microRNA 197)
- MIR203A (microRNA 203a)
- MIR21 (microRNA 21)
- MIR221 (microRNA 221)
- MIR222 (microRNA 222)
- MIR26A1 (microRNA 26a-1)
- MIR324 (microRNA 324)
- MIR338 (microRNA 338)
- MIR378A (microRNA 378a)
- MIR675 (microRNA 675)
- MIR93 (microRNA 93)
- MIR98 (microRNA 98)
- MYD88 (MYD88 innate immune signal transduction adaptor)
- NFKB1 (nuclear factor kappa B subunit 1)
- NFKBIA (NFKB inhibitor alpha)
- NLRC3 (NLR family CARD domain containing 3)
- NLRP7 (NLR family pyrin domain containing 7)
- NOD2 (nucleotide binding oligomerization domain containing 2)
- NOS2 (nitric oxide synthase 2)
- PDCD4 (programmed cell death 4)
- PER1 (period circadian regulator 1)
- PPARA (peroxisome proliferator activated receptor alpha)
- PRKCA (protein kinase C alpha)
- PSG9 (pregnancy specific beta-1-glycoprotein 9)
- PYCARD (PYD and CARD domain containing)
- RELA (RELA proto-oncogene, NF-kB subunit)
- SIRPA (signal regulatory protein alpha)
- STAT3 (signal transducer and activator of transcription 3)
- TICAM1 (TIR domain containing adaptor molecule 1)
- TLR3 (toll like receptor 3)
- TLR4 (toll like receptor 4)
- TLR6 (toll like receptor 6)
- TNF (tumor necrosis factor)
- TREM2 (triggering receptor expressed on myeloid cells 2)
- XBP1 (X-box binding protein 1)
- ZC3H12A (zinc finger CCCH-type containing 12A)
- ZFP36 (ZFP36 zinc finger CCCH-type)

Set: GOBP_CYTOKINE_PRODUCTION_INVOLVED_IN_INFLAMMATORY_RESPONSE
cytokine production involved in inflammatory response
Exact source: GO:0002534
